# multiplex

Organism: Homo sapiens
Source: Harmonizome dataset GeneRIF Biological Term Annotations
Set type: biological term
Association: gene-biological term associations from literature-supported statements describing functions of genes
Measurement: association by literature curation

Genes (89):
ABL1, ADCY6, ALK, ALPL, ANOS1, APC, APOE, AR, ATP1A2, BRCA1, BRCA2, CAPN10, CCM2, CDKN2A, CFHR1, CFTR, CHAT, CNTNAP1, COQ2, CTNS, CYP2C9, DICER1, DMD, DRD2, DRD4,
DRD5, EDN3, EGFR, ERBB2, ESR1, F5, FASLG, FAT1, FCGR2A, FH, GDNF, GJB2, GLDC, GSTM1, GSTP1, GSTT1, HLA-DRB1, HNF1A, IDH1, IDH2, IL1A, IL1B, IL4R, IL6, ITGB3,
JAK2, KRAS, KRIT1, KRT17, LCE3B, LCE3C, LGI1, LMNA, LMX1B, LRRK2, MEOX1, NF1, NSUN2, OCA2, OCRL, OPRL1, PDCD10, PKHD1, PML, PNKD, POLG, PRPF31, PTPN22, RARA, RB1,
RET, RGS16, RGSL1, RPE65, SHOX, SHOX2, SLC25A12, SYNE1, TMLHE, TNF, TSC1, TSC2, ZC4H2, ZEB2
